bilirubin metabolic disorder
Homo sapiens, Rat Genome Database disease ontology annotations

An inherited metabolic disorder that involves elevated levels of bilirubin resulting from disruption of bilirubin metabolism.

Identifier: DOID:2741
Synonyms: bilirubinemia; bilirubinemias; hyperbilirubinaemia; hyperbilirubinemia; hyperbilirubinemias
Parent terms: is a inherited metabolic disorder; is a Pathologic Processes
Child terms with annotated genes: kernicterus (1); Gilbert syndrome (8); Crigler-Najjar syndrome (7); Neonatal Hyperbilirubinemia (20); Jaundice (80); Hereditary Hyperbilirubinemia (17)
Evidence codes: EXP inferred from experiment; IAGP association of genotype and phenotype; IDA direct assay; ISO sequence orthology

Genes annotated directly (33):
- ABCB11 (ATP binding cassette subfamily B member 11): IAGP from ClinVar PMID:20414253; IAGP from ClinVar PMID:25741868
- ABCC2 (ATP binding cassette subfamily C member 2): EXP from CTD PMID:16611851; IDA PMID:16899240; ISO PMID:8662992 | treatment, IDA PMID:15846474
- ABCC3 (ATP binding cassette subfamily C member 3): ISO PMID:16543292
- ALAS2 (5'-aminolevulinate synthase 2): ISO PMID:8351413
- AP1S1 (adaptor related protein complex 1 subunit sigma 1): IAGP from ClinVar PMID:19057675
- BCL2 (BCL2 apoptosis regulator): ISO PMID:26459859
- CALB1 (calbindin 1): ISO PMID:12204357
- CHAMP1 (chromosome alignment maintaining phosphoprotein 1): IAGP from ClinVar; IAGP from ClinVar PMID:25741868
- COL7A1 (collagen type VII alpha 1 chain): IAGP from ClinVar PMID:25741868
- CSF3 (colony stimulating factor 3): EXP from CTD PMID:8602625
- F7 (coagulation factor VII): ISO PMID:14724430
- GATA6 (GATA binding protein 6): IAGP from ClinVar PMID:25741868
- GRIN2B (glutamate ionotropic receptor NMDA type subunit 2B): IAGP from ClinVar; IAGP from ClinVar PMID:25741868
- GTPBP3 (GTP binding protein 3, mitochondrial): IAGP from ClinVar PMID:25741868
- HGF (hepatocyte growth factor): treatment, IDA PMID:9073133
- HMBS (hydroxymethylbilane synthase): ISO PMID:3963818
- JAG1 (jagged canonical Notch ligand 1): IAGP from ClinVar PMID:25741868
- MED13L (mediator complex subunit 13L): IAGP from ClinVar; IAGP from ClinVar PMID:25741868
- NDUFAF5 (NADH:ubiquinone oxidoreductase complex assembly factor 5): IAGP from ClinVar PMID:25741868
- PKD2 (polycystin 2, transient receptor potential cation channel): IAGP from ClinVar PMID:25741868
- SCN2A (sodium voltage-gated channel alpha subunit 2): IAGP from ClinVar; IAGP from ClinVar PMID:23935176; IAGP from ClinVar PMID:25741868
- SETBP1 (SET binding protein 1): IAGP from ClinVar PMID:20436468
- SGPL1 (sphingosine-1-phosphate lyase 1): IAGP from ClinVar PMID:25741868
- SLCO1B1 (solute carrier organic anion transporter family member 1B1): ISO from CTD PMID:18296417
- SOD2 (superoxide dismutase 2): treatment, IAGP PMID:27019981
- SPOP (speckle type BTB/POZ protein): IAGP from ClinVar PMID:25741868
- SPTB (spectrin beta, erythrocytic): IAGP from ClinVar PMID:25741868
- STXBP1 (syntaxin binding protein 1): IAGP from ClinVar PMID:18414213
- TNF (tumor necrosis factor): EXP from CTD PMID:10379864
- TSC1 (TSC complex subunit 1): IAGP from ClinVar PMID:25741868
- UGP2 (UDP-glucose pyrophosphorylase 2): IAGP from ClinVar PMID:25741868
- UGT1A1 (UDP glucuronosyltransferase family 1 member A1): EXP from CTD PMID:20194756; IDA PMID:21993917; ISO PMID:15753292 | severity, IDA PMID:16609363 | susceptibility, IAGP PMID:10091405
- VIPAS39 (VPS33B interacting protein, apical-basolateral polarity regulator, spe-39 homolog): IAGP from ClinVar PMID:20190753

Genes annotated directly: IAGP from ClinVar (7):
ASXL3, HIVEP2, PURA, SLC30A9, PPP2R5D, DYRK1A, CSNK2A1

Further genes annotated to more specific terms (102):
- ABCB4 (ATP binding cassette subfamily B member 4)
- ADAMTS13 (ADAM metallopeptidase with thrombospondin type 1 motif 13)
- ADD2 (adducin 2)
- ADIPOQ (adiponectin, C1Q and collagen domain containing)
- ADM (adrenomedullin)
- AKR1D1 (aldo-keto reductase family 1 member D1)
- ALB (albumin)
- ANK1 (ankyrin 1)
- AP5Z1 (adaptor related protein complex 5 subunit zeta 1)
- ARID1A (AT-rich interaction domain 1A)
- ASL (argininosuccinate lyase)
- ATP7B (ATPase copper transporting beta)
- ATP8B1 (ATPase phospholipid transporting 8B1)
- BLVRA (biliverdin reductase A)
- CACNA1D (calcium voltage-gated channel subunit alpha1 D)
- CAD (carbamoyl-phosphate synthetase 2, aspartate transcarbamylase, and dihydroorotase)
- CCL2 (C-C motif chemokine ligand 2)
- CCL25 (C-C motif chemokine ligand 25)
- CD14 (CD14 molecule)
- CFH (complement factor H)
- CHD2 (chromodomain helicase DNA binding protein 2)
- CLCN5 (Cl-/H+ antiporter 5)
- COL1A1 (collagen type I alpha 1 chain)
- CPLANE1 (ciliogenesis and planar polarity effector complex subunit 1)
- CYP1A1 (cytochrome P450 family 1 subfamily A member 1)
- CYP1A2 (cytochrome P450 family 1 subfamily A member 2)
- DHODH (dihydroorotate dehydrogenase (quinone))
- EPB42 (erythrocyte membrane protein band 4.2)
- EXT1 (exostosin glycosyltransferase 1)
- EZH1 (enhancer of zeste 1 polycomb repressive complex 2 subunit)
- FANCB (FA complementation group B)
- FBN1 (fibrillin 1)
- FCSK (fucose kinase)
- FECH (ferrochelatase)
- G6PD (glucose-6-phosphate dehydrogenase)
- GAA (alpha glucosidase)
- GALT (galactose-1-phosphate uridylyltransferase)
- GCH1 (GTP cyclohydrolase 1)
- GPI (glucose-6-phosphate isomerase)
- GPT (glutamic--pyruvic transaminase)
- GYS2 (glycogen synthase 2)
- HBB (hemoglobin subunit beta)
- HCFC1 (host cell factor C1)
- HFE (homeostatic iron regulator)
- HMGB1 (high mobility group box 1)
- HMOX1 (heme oxygenase 1)
- ICAM1 (intercellular adhesion molecule 1)
- IFNL4 (interferon lambda 4 (gene/pseudogene))
- IKBKB (inhibitor of nuclear factor kappa B kinase subunit beta)
- INVS (inversin)
- IRF5 (interferon regulatory factor 5)
- KLF1 (KLF transcription factor 1)
- LBP (lipopolysaccharide binding protein)
- LRBA (LPS responsive beige-like anchor protein)
- MAST3 (microtubule associated serine/threonine kinase 3)
- NBAS (NBAS subunit of NRZ tethering complex)
- NCOR1 (nuclear receptor corepressor 1)
- NF1 (neurofibromin 1)
- NOTCH2 (notch receptor 2)
- NR1I2 (nuclear receptor subfamily 1 group I member 2)
- NSD1 (nuclear receptor binding SET domain protein 1)
- PCNA (proliferating cell nuclear antigen)
- PIEZO1 (piezo type mechanosensitive ion channel component 1 (Er blood group))
- POGZ (pogo transposable element derived with ZNF domain)
- PPRC1 (PPARG related coactivator 1)
- RAB27A (RAB27A, member RAS oncogene family)
- RAF1 (Raf-1 proto-oncogene, serine/threonine kinase)
- RBP4 (retinol binding protein 4)
- RDX (radixin)
- RELN (reelin)
- RNF213 (ring finger protein 213)
- RNU6ATAC (RNA, U6atac small nuclear)
- SHANK1 (SH3 and multiple ankyrin repeat domains 1)
- SIN3A (SIN3 transcription regulator family member A)
- SLC25A13 (solute carrier family 25 member 13)
- SLC26A3 (solute carrier family 26 member 3)
- SLC45A2 (solute carrier family 45 member 2)
- SLC4A1 (solute carrier family 4 member 1 (Diego blood group))
- SLC7A7 (solute carrier family 7 member 7)
- SLCO1A2 (solute carrier organic anion transporter family member 1A2)
- SLCO1B3 (solute carrier organic anion transporter family member 1B3)
- SLCO1B3-SLCO1B7 (SLCO1B3-SLCO1B7 readthrough)
- SPTA1 (spectrin alpha, erythrocytic 1)
- SZT2 (SZT2 subunit of KICSTOR complex)
- TBCK (TBC1 domain containing kinase)
- TBX1 (T-box transcription factor 1)
- TBX19 (T-box transcription factor 19)
- TLR2 (toll like receptor 2)
- UCP2 (uncoupling protein 2)
- UGT1A (UDP glucuronosyltransferase family 1 member A complex locus)
- UGT1A10 (UDP glucuronosyltransferase family 1 member A10)
- UGT1A3 (UDP glucuronosyltransferase family 1 member A3)
- UGT1A4 (UDP glucuronosyltransferase family 1 member A4)
- UGT1A5 (UDP glucuronosyltransferase family 1 member A5)
- UGT1A6 (UDP glucuronosyltransferase family 1 member A6)
- UGT1A7 (UDP glucuronosyltransferase family 1 member A7)
- UGT1A8 (UDP glucuronosyltransferase family 1 member A8)
- UGT1A9 (UDP glucuronosyltransferase family 1 member A9)
- UMPS (uridine monophosphate synthetase)
- UNC80 (unc-80 subunit of NALCN channel complex)
- USP53 (ubiquitin specific peptidase 53)
- VPS33B (VPS33B late endosome and lysosome associated)
